PKP4 (Homo sapiens): relations recorded in MSigDB transcription factor motif sets

PKP4 has its expression controlled by AR; ATF2; ATF3; CREB1; E4F1; HNF4A; IRF8; JUN; MAZ; MYOD1; NR3C1; POU1F1; POU2F1; STAT4; TCF3; TEAD1; ZEB1; ZHX2; ZIC2; ZNF384.